Organism: Homo sapiens
Source: Gene Ontology annotations
Aspect: cellular component
Evidence codes: IBA biological aspect of ancestor; IDA direct assay; IEA electronic annotation; IMP mutant phenotype; IPI physical interaction; ISS sequence or structural similarity; NAS non-traceable author statement; TAS traceable author statement

Genes annotated directly (18):
- PPP2R3A: part of, IDA PMID:15687260; IDA PMID:17055435; IBA; ISS PMID:1849734
- PPP2R5A: part of, IDA PMID:17245430; IMP PMID:21075214; IPI PMID:32315618; IEA; 1 more
- PPP2R5B: part of, IPI PMID:8703017; IEA; IBA
- PPP2R1B: part of, IBA
- PPP2R5D: part of, IPI PMID:38150499; IEA; IBA
- PPP2R2A: part of, IDA PMID:17245430; IDA PMID:1849734; IPI PMID:18922469; IEA; 1 more
- IER5 (immediate early response 5): colocalizes with, IDA PMID:25816751; IDA PMID:26496226
- PPP2R5E: part of, IPI PMID:38150499; IEA; IBA
- PPP2CB: part of, TAS PMID:8206937; IEA
- NKD1 (NKD inhibitor of Wnt signaling pathway 1): part of, IDA PMID:15687260
- PPP2R3B: part of, ISS; IBA
- PPP2R1A: part of, TAS PMID:11007961; IDA PMID:17055435; IPI PMID:17086192; IDA PMID:17174897; 6 more
- PPP2R2C: part of, NAS PMID:10945473; IEA; IBA
- PPP2R2D: part of, IEA; ISS; IBA
- PPP2CA: part of, TAS PMID:11007961; IDA PMID:17055435; IPI PMID:17086192; IDA PMID:17174897; 6 more
- PPP2R5C: part of, IPI PMID:17086192; IDA PMID:17174897; IDA PMID:17245430; NAS PMID:8703017; 2 more
- PPP2R2B: part of, IPI PMID:17274953; IEA; IBA
- PTPA: part of, IDA PMID:10318862; IBA

GO term: protein phosphatase type 2A complex
A protein complex that has protein serine/threonine phosphatase activity that is polycation-stimulated (PCS), being directly stimulated by protamine, polylysine, or histone H1; it constitutes a subclass of several enzymes activated by different histones and polylysine, and consists of catalytic, scaffolding, and regulatory subunits. The catalytic and scaffolding subunits form the core enzyme, and the holoenzyme also includes the regulatory subunit.
Identifier: GO:0000159
Synonyms: PP2A complex
Parent terms: is a protein serine/threonine phosphatase complex
